Organism: Caenorhabditis elegans
Source: Gene Ontology annotations
Aspect: molecular function
Evidence codes: IBA biological aspect of ancestor

Genes annotated directly (1):
- cho-1 (High-affinity choline transporter 1): enables, IBA

GO term: choline:sodium symporter activity
Enables the transfer of a solute or solutes from one side of a membrane to the other according to the reaction: choline(out) + Na+(out) = choline(in) + Na+(in).
Identifier: GO:0005307
Synonyms: sodium/choline symporter activity
Parent terms: is a choline transmembrane transporter activity; is a solute:sodium symporter activity
